regulation of phospholipid biosynthetic process (GO:0071071)
Danio rerio, FishEnrichr library GO Biological Process GeneRIF Predicted zscore

Set type: genes predicted for the term from their co-expression with genes already linked to it

Genes (96):
- agt (angiotensinogen)
- ajuba (ajuba LIM protein)
- akap12b (A-kinase anchoring protein 12b)
- aldh1l1 (aldehyde dehydrogenase 1 family, member L1)
- angptl3 (angiopoietin like 3)
- apoa4b.1 (apolipoprotein A4 b, tandem duplicate 1)
- arf1 (ARF GTPase 1)
- asb11 (ankyrin repeat and SOCS box containing 11)
- cat (catalase)
- ccnd1 (cyclin D1)
- ccne1 (cyclin E1)
- cd2ap (CD2 associated protein)
- cdh1 (cadherin 1, type 1, E-cadherin (epithelial))
- cdt1 (chromatin licensing and DNA replication factor 1)
- cfl1l (cofilin 1 (non-muscle), like)
- cldn15lb (claudin 15-like b)
- csad (cysteine sulfinic acid decarboxylase)
- ctcf (CCCTC-binding factor (zinc finger protein))
- ctnna1 (catenin alpha 1)
- cxadr (CXADR cell adhesion molecule)
- ddx39ab (DExD-box helicase 39Ab)
- dio1 (iodothyronine deiodinase 1)
- dkc1 (dyskerin pseudouridine synthase 1)
- dvl2 (dishevelled segment polarity protein 2)
- eif4ebp3l (eukaryotic translation initiation factor 4E binding protein 3, like)
- elavl1a (ELAV like RNA binding protein 1a)
- elovl2 (ELOVL fatty acid elongase 2)
- elovl7b (ELOVL fatty acid elongase 7b)
- epcam (epithelial cell adhesion molecule)
- esco2 (establishment of sister chromatid cohesion N-acetyltransferase 2)
- ezh2 (enhancer of zeste 2 polycomb repressive complex 2 subunit)
- f10 (coagulation factor X)
- fabp1b.1 (fatty acid binding protein 1b, tandem duplicate 1)
- fbl (fibrillarin rRNA 2'-O-methyltransferase)
- foxa2 (forkhead box A2)
- foxa3 (forkhead box A3)
- foxh1 (forkhead box H1)
- ftr82 (finTRIM family, member 82)
- gamt (guanidinoacetate N-methyltransferase)
- gata6 (GATA binding protein 6)
- gpc4 (glypican 4)
- grhl1 (grainyhead like transcription factor 1)
- grhl3 (grainyhead like transcription factor 3)
- gspt1l (G1 to S phase transition 1, like)
- hsd17b4 (hydroxysteroid 17-beta dehydrogenase 4)
- id1 (inhibitor of DNA binding 1, HLH protein)
- igfbp2a (insulin like growth factor binding protein 2a)
- jupa (junction plakoglobin a)
- leg1.1 (liver-enriched gene 1, tandem duplicate 1)
- leg1.2 (liver-enriched gene 1, tandem duplicate 2)
- lnx2b (ligand of numb-protein X 2b)
- met (MET proto-oncogene, receptor tyrosine kinase)
- mthfd1b (methylenetetrahydrofolate dehydrogenase (NADP+ dependent) 1b)
- mttp (microsomal triglyceride transfer protein)
- mych (myelocytomatosis oncogene homolog)
- myh9a (myosin, heavy chain 9a, non-muscle)
- ncaph (non-SMC condensin I complex, subunit H)
- paics (phosphoribosylaminoimidazole carboxylase, phosphoribosylaminoimidazole succinocarboxamide synthetase)
- panx1a (pannexin 1a)
- pllp (plasmolipin)
- plrg1 (pleiotropic regulator 1)
- plxnb2a.1 (plexin b2a, tandem duplicate 1)
- pou5f3 (POU domain, class 5, transcription factor 3)
- rac1a (Rac family small GTPase 1a)
- rbp4 (retinol binding protein 4, plasma)
- sae1 (SUMO1 activating enzyme subunit 1)
- sall4 (spalt-like transcription factor 4)
- sdc2 (syndecan 2)
- sec13 (SEC13 homolog, nuclear pore and COPII coat complex component)
- shbg (sex hormone-binding globulin)
- slc16a1b (solute carrier family 16 member 1b)
- slc16a7 (solute carrier family 16 member 7)
- slc26a2 (solute carrier family 26 member 2)
- slc31a1 (solute carrier family 31 member 1)
- slco1d1 (solute carrier organic anion transporter family, member 1D1)
- smad5 (SMAD family member 5)
- snai1a (snail family zinc finger 1a)
- snu13b (SNU13 homolog, small nuclear ribonucleoprotein b (U4/U6.U5))
- sox11b (SRY-box transcription factor 11b)
- sox19a (SRY-box transcription factor 19a)
- sox3 (SRY-box transcription factor 3)
- spns1 (SPNS lysolipid transporter 1, lysophospholipid)
- ssrp1a (structure specific recognition protein 1a)
- tbx16 (T-box transcription factor 16)
- tdgf1 (teratocarcinoma-derived growth factor 1)
- tfa (transferrin-a)
- tfr2 (transferrin receptor 2)
- tjp2b (tight junction protein 2b (zona occludens 2))
- tjp3 (tight junction protein 3)
- tm4sf5 (transmembrane 4 L six family member 5)
- tmprss4a (transmembrane serine protease 4a)
- tor1 (torsin family 1)
- tp53 (tumor protein p53)
- ttk (ttk protein kinase)
- uhrf1 (ubiquitin-like with PHD and ring finger domains 1)
- vgll4l (vestigial like 4 like)
